ZNF747 (zinc finger protein 747)
Homo sapiens, ChEA3 tissue library, heart

Content: genes co-expressed with the factor in samples of this tissue

Co-expressed genes (300):
GPATCH3, GPAA1P2, DRICH1, NOXA1, GPR135, BAK1P1, RP11-477G18.1, IRAK2, ZFP30, RXYLT1, CEP78, ERCC6L, TADA2B, RWDD2A, MRRF, TRIM11, AC005154.7, POLR2H, CERS4, ACAD10, RAB40B, SLC39A9, NSMCE1, GNRHR2, HOMER3,
CSF2RB, NUP43, KANSL1L, CD302, ZC3H18, NAE1, FCN3, RP11-111M22.2, SEC23B, TBL1X, VEPH1, PGAP1, PRKAG1, RRAGC, CBX2, SELENOS, PPP1R15B, POLR1A, MECP2, GAPVD1, C2CD3, MTCO1P12, PLEKHG2, C19orf44, MTRNR2L3,
CPSF2, NPM1P17, KHNYN, HEATR1, DVL1, IL17RA, KNTC1, PKNOX1, TET2, ZNF611, PSMD4, CFAP68, YLPM1, HMGN2, MAGT1, ADIPOR1, PRPSAP1, IRS4, TOP1, ARIH1, TYRO3, VCP, LRRFIP2, LUC7L2, PIGL,
ASTN2, ABCC5, MAST4, ZNF471, NCOR2, PIK3C2A, AC240274.1, GOLGB1, AHCY, MIGA1, AC024560.3, VPS13C, SQSTM1, SSX2IP, MANF, AFDN, GNPTAB, PRKAR2B, GNS, EIF4A1, RPL19, STOM, UGP2, SMARCC1, SORL1,
RBM20, EMP2, ZC3HAV1, CAPN2, CIRBP, NCAM1, ERICH3, ATXN3, TAGLN2, TAF1D, CAVIN2, RPS16, MTRNR2L6, VMP1, SCAND3, RBMX, HNRNPUL2-BSCL2, NAV1, NPM1P14, TARDBP, TRBV11-1, TP53TG3GP, RPSAP65, GUSBP8, RP11-360D2.1,
RPL13, OR1P1, OR4C9P, UGT2B25P, TMC5, OR5AK1P, OR4A42P, NCAPGP2, RP11-481L19.2, RP11-576N17.2, VN1R37P, AC087499.9, TTTY25P, OR7E66P, RPL32P9, RBMY2AP, GABARAPL3, OR7E104P, RP11-195F19.5, CRCT1, RP11-69A21.2, RBMY2CP, RBMY2DP, RP11-351O2.2, SLC22A6,
RP11-513O17.1, FAM86KP, OR10D1P, MRPL42P4, CSNK1A1P3, UGT2B26P, OR51C1, TRAJ54, DNAJB8, TRAV8-3, PEG10, FAM166AP3, IGHJ2, WNK1, RP4-758J24.4, RP4-710L4.2, TMEM247, LSP1P2, OR6F1, CTC-312O10.2, IGHJ3, HMGN2P24, RP11-597A11.4, SPATA20P1, OR13Z2P,
OR1R1, LRRC37A14P, HMGN2P40, SLC22A12, OR4C10P, AL008723.1, TMEM139, FGF7P2, VN1R104P, OR5AK2, RP11-244K5.6, OR2AT1P, UBE2Q2P16, OR56A1, LINC03040, LILRA1, AC003958.1, KRT41P, ST13P11, OR10R2, FAM30C, FXYD6-FXYD2, USP9YP13, FAM25EP, FDPSP4,
CIBAR1P1, CCDC197, RP11-112J1.3, TPTE2P5, RP11-96L14.7, CT83, MRPL46, IGLVIVOR22-2, HMGN2P30, AL365273.1, PLB1, RP11-645C24.4, TRGV3, SMIM26, AK1, LINC02881, RP11-347H15.5, RP13-52K8.1, CTC-308K20.4, AC114737.3, RP11-12A20.11, UGT2B28, PGPEP1L, RNASE7, RP11-727A23.8,
DEFB4B, RBBP4P4, IGKJ4, RPL13AP25, OR56A7P, EEF1DP7, MRAP, RP11-241I20.5, RP11-323I15.3, HSD3BP2, RP11-404P21.9, OR14A2, RP11-368M16.9, MATN1, MBLAC1, CICP20, DPPA2P3, NXF4, RP1-172H20.4, ANKRD20A7P, TTC36, MS4A15, TAS2R1, HCAR3, NCBP2L,
CSNK1A1L, RP11-402L1.12, OR8B1P, RP11-477J21.2, HMGN2P36, LIAT1, RP11-576N17.3, FGL1, OFD1P5Y, RP3-369A17.2, RP5-1059H15.1, SIGLEC6, RP11-402P6.9, SPNS3, CHEK2P2, CSNK2A3, RP11-294C11.9, RP11-26H16.4, C11orf97, SUGT1P2, BTG1P1, RP11-485B17.10, GOLGA6L1, RP11-478C6.2, COX7BP1,
RP11-481L19.3, TRGV5, RP11-100G15.10, SLC6A21P, CTXN2, LDC1P, VENTXP6, PZP2P, CT62, CLEC20A, RP11-702H23.2, HMGN2P4, SERPINB13, PRYP3, ATP8A2P1, AC073135.8, CICP6, IGKJ2, RP11-402G3.3, NIPA2P1, RPS9P1, RBM8B, SERHL2, GS1-124K5.8, RP11-104G3.2
